Organism: Homo sapiens
Source: Enrichr library Orphanet Augmented 2021
Set type: genes associated with a disease
Resource: http://www.orphadata.org/

Genes (101):
- DUX4L17 (double homeobox 4 like 17 (pseudogene))
- SPRR2C (small proline rich protein 2C (pseudogene))
- PRR20E (proline rich 20E)
- TRIM64C (tripartite motif containing 64C)
- CYP11B2 (cytochrome P450 family 11 subfamily B member 2)
- SLURP1 (secreted LY6/PLAUR domain containing 1)
- LCE3E (late cornified envelope 3E)
- PRAMEF25 (PRAME family member 25)
- PLA2G2F (phospholipase A2 group IIF)
- DEFB4B (defensin beta 4B)
- OR10H4 (olfactory receptor family 10 subfamily H member 4)
- TRIM64DP (tripartite motif containing 64D, pseudogene)
- DUX4L19 (double homeobox 4 like 19 (pseudogene))
- KRT2 (keratin 2)
- NOBOX (NOBOX oogenesis homeobox)
- LCE2C (late cornified envelope 2C)
- PLA2G4E (phospholipase A2 group IVE)
- SUN5 (Sad1 and UNC84 domain containing 5)
- KPRP (keratinocyte proline rich protein)
- UBTFL7 (UBTF like 7 (pseudogene))
- KRT71 (keratin 71)
- REXO1L2P (REXO1 like 2, pseudogene)
- OR10H3 (olfactory receptor family 10 subfamily H member 3)
- OR1I1 (olfactory receptor family 1 subfamily I member 1)
- SPRR2E (small proline rich protein 2E)
- ZAN (zonadhesin)
- KRT82 (keratin 82)
- OR2J1 (olfactory receptor family 2 subfamily J member 1)
- SPRR2G (small proline rich protein 2G)
- SDR9C7 (short chain dehydrogenase/reductase family 9C member 7)
- PPP1R26P2 (protein phosphatase 1 regulatory subunit 26 pseudogene 2)
- DEFB103A (defensin beta 103A)
- TGM3 (transglutaminase 3)
- SPAG11A (sperm associated antigen 11A)
- CRNN (cornulin)
- KRT25 (keratin 25)
- BPIFC (BPI fold containing family C)
- TMPRSS11F (transmembrane serine protease 11F)
- REXO1L6P (REXO1 like 6, pseudogene)
- SPRR1A (small proline rich protein 1A)
- SPRR4 (small proline rich protein 4)
- KRT33A (keratin 33A)
- LCE3A (late cornified envelope 3A)
- LCE6A (late cornified envelope 6A)
- SPRR2B (small proline rich protein 2B)
- TGM6 (transglutaminase 6)
- TAS1R2 (taste 1 receptor member 2)
- REXO1L8P (REXO1 like 8, pseudogene)
- LCE3D (late cornified envelope 3D)
- DSG4 (desmoglein 4)
- FOXN1 (forkhead box N1)
- PRAMEF22 (PRAME family member 22)
- WFDC5 (WAP four-disulfide core domain 5)
- CLDN17 (claudin 17)
- PPP1R26P5 (protein phosphatase 1 regulatory subunit 26 pseudogene 5)
- NEU2 (neuraminidase 2)
- OR51A9P (olfactory receptor family 51 subfamily A member 9 pseudogene)
- DSG1 (desmoglein 1)
- PGLYRP3 (peptidoglycan recognition protein 3)
- KPLCE (KPRP N-terminal and LCE C-terminal like protein)
- SPATA31E3P (SPATA31 subfamily E member 3, pseudogene)
- TGM7 (transglutaminase 7)
- DEFB103B (defensin beta 103B)
- LIPK (lipase family member K)
- IL36RN (interleukin 36 receptor antagonist)
- PRR20B (proline rich 20B)
- DUX4L16 (double homeobox 4 like 16 (pseudogene))
- LCE3C (late cornified envelope 3C)
- RPTN (repetin)
- KRT74 (keratin 74)
- KRT35 (keratin 35)
- LCE1A (late cornified envelope 1A)
- OR4D11 (olfactory receptor family 4 subfamily D member 11)
- FAM231C
- KRT77 (keratin 77)
- DUX4L18 (double homeobox 4 like 18 (pseudogene))
- PRR20C (proline rich 20C)
- CRCT1 (cysteine rich C-terminal 1)
- KRT78 (keratin 78)
- IL38 (interleukin 38)
- ADAM7 (ADAM metallopeptidase domain 7)
- OR7D4 (olfactory receptor family 7 subfamily D member 4)
- PRR20A (proline rich 20A)
- PRR20D (proline rich 20D)
- OR1S2 (olfactory receptor family 1 subfamily S member 2)
- FABP9 (fatty acid binding protein 9)
- DEFB4A (defensin beta 4A)
- KRT27 (keratin 27)
- KRT6C (keratin 6C)
- OR11G2 (olfactory receptor family 11 subfamily G member 2)
- OR7E96P (olfactory receptor family 7 subfamily E member 96 pseudogene)
- LCE2D (late cornified envelope 2D)
- KRT76 (keratin 76)
- LCE4A (late cornified envelope 4A)
- S100A7A (S100 calcium binding protein A7A)
- LCE2B (late cornified envelope 2B)
- SPATA31D3 (SPATA31 subfamily D member 3)
- KRT28 (keratin 28)
- FAM25BP (family with sequence similarity 25 member B, pseudogene)
- SERPINB12 (serpin family B member 12)
- OR4D9 (olfactory receptor family 4 subfamily D member 9)

Gene set: Spinocerebellar ataxia type 35 ORPHA:276193
